mucopolysaccharidosis type IIIB
Xenopus tropicalis, Alliance of Genome Resources disease annotations

A mucopolysaccharidosis III characterized by neurodegeneration, behavioral problems, mild skeletal changes, and shortened life span that has material basis in homozygous or compound heterozygous mutation in NAGLU on chromosome 17q21.2.

Identifier: DOID:0111394
Synonyms: MPS 3 B; MPS3B; MPS III B; MPS IIIB; MPSIIIB; MPS IIIB - Sanfilippo syndrome B
Parent terms: is a autosomal recessive disease; is a mucopolysaccharidosis III
Evidence codes: IEA electronic annotation

Associated genes (1):
- naglu (N-acetylglucosaminidase, alpha): implicated via orthology, IEA based on NAGLU (Hsa), Naglu (Dme)
